Disease: Loeys-Dietz Syndrome
Species: Homo sapiens
Database: Comparative Toxicogenomics Database
Identifier: MESH:D055947

Marker or mechanism genes (5):
- TGFB2 (transforming growth factor beta 2): PMID 22772368
- TGFBR1 (transforming growth factor beta receptor 1): PMID 20358619, 22772368
- TGFBR2 (transforming growth factor beta receptor 2): PMID 15235604, 18084123, 19006214, 20358619, 22772368
- TGFB3 (transforming growth factor beta 3): OMIM 615582
- SMAD3 (SMAD family member 3): PMID 22772368
